GO term: dihydrofolate reductase activity
Species: Drosophila melanogaster
Database: Gene Ontology annotations
Description: Catalysis of the reaction: 5,6,7,8-tetrahydrofolate + NADP+ = 7,8-dihydrofolate + NADPH + H+.
Identifier: GO:0004146
Synonyms: dihydrofolate reduction
Parent terms: is a oxidoreductase activity, acting on the CH-NH group of donors, NAD or NADP as acceptor
Aspect: molecular function
Evidence codes: IBA biological aspect of ancestor; IDA direct assay; IEA electronic annotation

Genes annotated directly (1):
- Dhfr (Dihydrofolate reductase): enables, IDA PMID:2116172; IDA PMID:2124130; IEA; IBA
